acid-amino acid ligase activity
Candida parapsilosis CDC317, Gene Ontology annotations

Catalysis of the ligation of an acid to an amino acid via a carbon-nitrogen bond, with the concomitant hydrolysis of the diphosphate bond in ATP or a similar triphosphate.

Identifier: GO:0016881
Synonyms: peptide synthase activity
Parent terms: is a ligase activity, forming carbon-nitrogen bonds
Child terms with annotated genes: tetrahydrofolylpolyglutamate synthase activity (1)
Aspect: molecular function
Evidence codes: IEA electronic annotation

Genes annotated directly (2):
- CPAR2_212740 (tetrahydrofolate synthase): enables, IEA
- CPAR2_300450 (dihydrofolate synthase): enables, IEA
